Organism: Mus musculus
Source: Enrichr library MGI Mammalian Phenotype 2017
Set type: genes associated with a phenotype

Genes (9):
- Pkp2 (plakophilin 2)
- F13a1 (coagulation factor XIII, A1 subunit)
- Fgg (fibrinogen gamma chain)
- Eng (endoglin)
- Fga (fibrinogen alpha chain)
- Gpr4 (G protein-coupled receptor 4)
- Atp7a (ATPase, copper transporting, alpha polypeptide)
- Runx1 (runt related transcription factor 1)
- Cbfb (core binding factor beta)

Set: MP:0005435 hemoperitoneum
